# (+/-)-ERIODICTYOL

Organism: Homo sapiens
Source: DGIdb

Targets (12):
- ALOX15 (arachidonate 15-lipoxygenase): DTC
- ALPG (alkaline phosphatase, germ cell): DTC
- ALPI (alkaline phosphatase, intestinal): DTC
- ALPL (alkaline phosphatase, biomineralization associated): DTC
- APEX1 (apurinic/apyrimidinic endodeoxyribonuclease 1): DTC
- CYP3A4 (cytochrome P450 family 3 subfamily A member 4): DTC
- KDM4A (lysine demethylase 4A): DTC
- KDM4E (lysine demethylase 4E): DTC
- POLH (DNA polymerase eta): DTC
- POLI (DNA polymerase iota): DTC
- POLK (DNA polymerase kappa): DTC
- TAS2R14 (taste 2 receptor member 14): agonist; GuideToPharmacology
